# response to tacrolimus (GO:1901327)

Organism: Mus musculus
Source: miEAA, GO Annotations indirect mature

microRNAs (3):
- mmu-miR-9-5p
- mmu-miR-654-3p
- mmu-miR-150-5p
